Drugs and their targets in the Therapeutic Target Database (DSigDB)
Organism: Homo sapiens

N-isopropylnorlitebamine: inhibitor of ACHE
PROPIDIUM: inhibitor of ACHE
Bis(18)-Huperzine B: inhibitor of ACHE
CHEMBL140020: inhibitor of ACHE
physostigmine: inhibitor of ACHE; drug s of ACHE
Icopezil maleate: inhibitor of ACHE
N-benzylnorlitebamine: inhibitor of ACHE
Palmatine Trifluoroacetate: inhibitor of ACHE
Choline iodide: inhibitor of ACHE
donepezil: inhibitor of ACHE; drug s of ACHE
Huprine Y: inhibitor of ACHE
Bis(8)-Huperzine B: inhibitor of ACHE
CORONARIDINE: inhibitor of ACHE
CHEMBL600013: inhibitor of ACHE
Bis(9)-Huperzine B: inhibitor of ACHE
Rivastigmine tartrate: inhibitor of ACHE
Isoflurophate: inhibitor of ACHE; drug s of ACHE
(R)-TACRINE(10)-HUPYRIDONE: inhibitor of ACHE
Voacangine: inhibitor of ACHE
cryptadine B: inhibitor of ACHE
Toxogonin: inhibitor of ACHE
(S,S)-(-)-bis(12)-hupyridone: inhibitor of ACHE
BETA-L-FUCOSE: inhibitor of ACHE
Eseridine: inhibitor of ACHE
CHEMBL463500: inhibitor of ACHE
Mesuagenin D: inhibitor of ACHE
edrophonium: inhibitor of ACHE; drug s of ACHE
dl-Thioctic acid: inhibitor of ACHE
CHEMBL1270646: inhibitor of ACHE
(S,S)-(-)-bis(10)-hupyridone: inhibitor of ACHE
GALANTHAMINE DERIVATIVE: inhibitor of ACHE
ETHYLPHENSERINE: inhibitor of ACHE
Quilostigmine: inhibitor of ACHE
TETRAETHYLENE GLYCOL: inhibitor of ACHE
galanthamine: inhibitor of ACHE; drug s of ACHE
(-)-Huperzine B: inhibitor of ACHE
N-allylnorlitebamine: inhibitor of ACHE
Acotiamide: drug s of ACHE
Petrosamine: inhibitor of ACHE
7-Methoxytacrine: inhibitor of ACHE
